Organism: Homo sapiens
Source: Human Reference Atlas ASCT+B tables
Organ: main bronchus

Gene markers (9):
ALDH1A3, BPIFA1, CDH1, ELF3, EPCAM, FXYD3, MIA, RARRES1, TSPAN1

Protein markers (2):
BPIFA1, CDH1

Cell type: airway submucosal gland collecting duct epithelial cell, main bronchus
Located in: submucosal gland collecting duct
